Pathway: D-glucuronate degradation
Species: Homo sapiens
Database: Biocyc, Enrichment Map gene sets
Identifier: PWY-5525

Genes (3):
- CRYL1 (crystallin lambda 1)
- AKR1A1 (aldo-keto reductase family 1 member A1)
- DCXR (dicarbonyl and L-xylulose reductase)
